GO term: ATP export
Species: Saccharomyces cerevisiae S288C
Database: Gene Ontology annotations
Description: The directed movement of ATP out of a cell or organelle.
Identifier: GO:1904669
Parent terms: is a ATP transport
Aspect: biological process
Evidence codes: IMP mutant phenotype

Genes annotated directly (17):
- BRO1 (Bro1p): involved in, IMP PMID:26585826
- BUL1 (ubiquitin-ubiquitin ligase BUL1): involved in, IMP PMID:26585826
- DID4 (ESCRT-III subunit protein DID4): involved in, IMP PMID:26585826
- DOA4 (ubiquitin-specific protease DOA4): involved in, IMP PMID:26585826
- HSE1 (ESCRT-0 subunit protein HSE1): involved in, IMP PMID:26585826
- LTV1 (ribosome biogenesis protein LTV1): involved in, IMP PMID:26585826
- MVB12 (ubiquitin-binding ESCRT-I subunit protein MVB12): involved in, IMP PMID:26585826
- SNF7 (ESCRT-III subunit protein SNF7): involved in, IMP PMID:26585826
- SNF8 (ESCRT-II subunit protein SNF8): involved in, IMP PMID:26585826
- SRN2 (ESCRT-I subunit protein SRN2): involved in, IMP PMID:26585826
- STP22 (ubiquitin-binding ESCRT-I subunit protein STP22): involved in, IMP PMID:26585826
- VPS20 (ESCRT-III subunit protein VPS20): involved in, IMP PMID:26585826
- VPS24 (ESCRT-III subunit protein VPS24): involved in, IMP PMID:26585826
- VPS25 (ESCRT-II subunit protein VPS25): involved in, IMP PMID:26585826
- VPS27 (ESCRT-0 subunit protein VPS27): involved in, IMP PMID:26585826
- VPS28 (ESCRT-I subunit protein VPS28): involved in, IMP PMID:26585826
- VPS36 (ESCRT-II subunit protein VPS36): involved in, IMP PMID:26585826
